Lipopolysaccharide-binding protein (LBP)
Therapeutic Target Database, literature-reported target

Gene: LBP
Synonyms: LBP
Class: Bactericidal permeability increasing protein
Function: Plays a role in the innate immune response. Binds to the lipid A moiety of bacterial lipopolysaccharides (LPS), a glycolipid present in the outer membrane of all Gram-negative bacteria. Acts as an affinity enhancer for CD14, facilitating its association with LPS. Promotes the release of cytokines in response to bacterial lipopolysaccharide.

Drugs by highest clinical status
Discontinued in Phase 2: E-5531 (modulator)
